# BAG2

Organism: Homo sapiens
Source: miEAA, NPInter mature

microRNAs (21):
hsa-miR-302e, hsa-miR-520f-3p, hsa-miR-302d-3p, hsa-miR-520c-3p, hsa-miR-20b-3p, hsa-miR-373-3p, hsa-miR-520e-3p, hsa-miR-93-3p, hsa-miR-106b-3p, hsa-miR-106a-3p, hsa-miR-20a-3p, hsa-miR-519d-3p, hsa-miR-526b-3p, hsa-miR-520a-3p, hsa-miR-302a-3p, hsa-miR-302c-3p, hsa-miR-17-3p, hsa-miR-520b-3p, hsa-miR-372-3p, hsa-miR-302b-3p, hsa-miR-520d-3p
